NR2E1 (nuclear receptor subfamily 2 group E member 1)
Homo sapiens, TransmiR v3, literature

Repressed microRNAs (1):
- hsa-mir-137: PMID 26965827
